GO term: blood circulation
Species: Xenopus laevis
Database: Gene Ontology annotations
Description: The flow of blood through the body of an animal, enabling the transport of nutrients to the tissues and the removal of waste products.
Identifier: GO:0008015
Parent terms: is a circulatory system process
Child terms with annotated genes: regulation of blood pressure (20); regulation of vascular permeability (2); blood vessel diameter maintenance (45)
Aspect: biological process
Evidence codes: IEA electronic annotation

Genes annotated directly: acts upstream of or within, IEA (6):
- ednrb2.S (endothelin receptor B subtype 2 S homeolog)
- ednra.S (endothelin receptor type A S homeolog)
- ednrb.L (endothelin receptor type B L homeolog)
- ednrb2.L (endothelin receptor B subtype 2 L homeolog)
- ednra.L (endothelin receptor type A L homeolog)
- ednrb.S (endothelin receptor type B S homeolog)

Further genes annotated to more specific terms (44):
- id2.L (inhibitor of DNA binding 2 L homeolog)
- adra2c.L (adrenoceptor alpha 2C L homeolog)
- bdkrb2.L (bradykinin receptor B2 L homeolog)
- agtr2.L (angiotensin II receptor type 2 L homeolog)
- uts2b.L (urotensin 2B L homeolog)
- adra1a.L (adrenoceptor alpha 1A L homeolog)
- bmpr2.S (bone morphogenetic protein receptor type II S homeolog)
- htr1d.S (5-hydroxytryptamine (serotonin) receptor 1D, G protein-coupled S homeolog)
- htr7.L (5-hydroxytryptamine (serotonin) receptor 7, adenylate cyclase-coupled.L)
- adra1a.S (adrenoceptor alpha 1A S homeolog)
- p2ry2.L (purinergic receptor P2Y, G-protein coupled, 2 L homeolog)
- p2ry2.S (purinergic receptor P2Y, G-protein coupled, 2 S homeolog)
- id2.S (inhibitor of DNA binding 2 S homeolog)
- htr7l.L (5-hydroxytryptamine (serotonin) receptor 7, adenylate cyclase-coupled like L homeolog)
- uts2.L (urotensin 2 L homeolog)
- htr1b.L (5-hydroxytryptamine (serotonin) receptor 1B, G protein-coupled L homeolog)
- agtr1.L (angiotensin II receptor type 1 L homeolog)
- agtr1.S (angiotensin II receptor type 1 S homeolog)
- corin.S (corin, serine peptidase S homeolog)
- htr1b.S (5-hydroxytryptamine (serotonin) receptor 1B, G protein-coupled S homeolog)
- corin.L (corin, serine peptidase L homeolog)
- hrh1.L (histamine receptor H1 L homeolog)
- uts2rl.L (urotensin 2 receptor-like L homeolog)
- htr1a.S (5-hydroxytryptamine (serotonin) receptor 1A, G protein-coupled S homeolog)
- uts2r.S (urotensin 2 receptor S homeolog)
- uts2b.S (urotensin 2B S homeolog)
- bdkrb2.S (bradykinin receptor B2 S homeolog)
- edn1.L (endothelin 1 L homeolog)
- uts2.S (urotensin 2 S homeolog)
- adrb2.L (adrenoceptor beta 2 L homeolog)
- drd1.L (dopamine receptor D1 L homeolog)
- adra1b.S (adrenoceptor alpha 1B S homeolog)
- uts2rl.S (urotensin 2 receptor-like S homeolog)
- htr7l.S (5-hydroxytryptamine (serotonin) receptor 7, adenylate cyclase-coupled like S homeolog)
- edn3.S (endothelin-3 S homeolog)
- htr1a.L (5-hydroxytryptamine (serotonin) receptor 1A, G protein-coupled L homeolog)
- drd1.S (dopamine receptor D1 S homeolog)
- adrb2.S (adrenoceptor beta 2 S homeolog)
- gper1.S (G protein-coupled estrogen receptor 1 S homeolog)
- edn1.S (endothelin 1 S homeolog)
- uts2r.L (urotensin 2 receptor L homeolog)
- htr2b.L (5-hydroxytryptamine (serotonin) receptor 2B, G protein-coupled L homeolog)
- edn2.S (endothelin 2 S homeolog)
- hrh1.S (histamine receptor H1 S homeolog)
